Phenotype: Abnormal total natural killer cell count
Species: Homo sapiens
Database: Human Phenotype Ontology gene annotations
Description: Abnormal increase or decrease of total natural killer (NK) cells, commonly characterized as CD3-CD19- and CD16+ or CD56+ lymphocytes, in the blood, per microlitre, or altered NK cell phenotype, compared to a reference range for a given sex and age-group, measured ex vivo.
Identifier: HP:0040089
Synonyms: Abnormal NK cell count; Abnormal number of natural killer cells; Abnormality of natural killer cell count
Parent terms: is a Abnormal natural killer cell morphology
Child terms with annotated genes: Reduced total natural killer cell count (39); Absent natural killer cells (5)

Genes with this phenotype in their diseases (3):
- RAG1 (recombination activating 1): T-B-NK+  severe combined immunodeficiency due to complete RAG1/2 deficiency (ORPHA:331206, occasional)
- RAG2 (recombination activating 2): T-B-NK+  severe combined immunodeficiency due to complete RAG1/2 deficiency (ORPHA:331206, occasional)
- SP110 (SP110 nuclear body protein): Hepatic veno-occlusive disease-immunodeficiency syndrome (ORPHA:79124, very rare)

Genes in whose patients this phenotype was looked for and not seen (13):
- CARD9 (caspase recruitment domain family member 9): predisposition to invasive fungal disease due to CARD9 deficiency (OMIM:212050, 0/17)
- CBLB (Cbl proto-oncogene B): autoimmune disease, multisystem, infantile-onset, 3 (OMIM:620430, 0/3)
- DCLRE1C : Omenn syndrome (OMIM:603554, 0/3)
- GUK1 (guanylate kinase 1): mitochondrial DNA depletion syndrome-21 (OMIM:621071, 0/1)
- IL2RG : combined T cell and B cell immunodeficiency (OMIM:312863, 0/1)
- IRAK4 (interleukin 1 receptor associated kinase 4): immunodeficiency 67 (OMIM:607676, 0/1)
- IRF4 (interferon regulatory factor 4): immunodeficiency 131 (OMIM:621097, 0/3)
- LAT (linker for activation of T cells): severe combined immunodeficiency due to LAT deficiency (OMIM:617514, 0/5)
- MAN2B2 (mannosidase alpha class 2B member 2): Congenital disorder of glycosylation, type 1EE (OMIM:621140, 0/1)
- MYD88 (MYD88 innate immune signal transduction adaptor): pyogenic bacterial infections due to MyD88 deficiency (OMIM:612260, 0/7)
- ORAI1 (ORAI calcium release-activated calcium modulator 1): combined immunodeficiency due to ORAI1 deficiency (OMIM:612782, 0/4)
- RAG1 : Omenn syndrome (OMIM:603554, 0/3)
- RAG2 : Omenn syndrome (OMIM:603554, 0/3)

Further genes annotated to more specific terms (42):
- AK2 (adenylate kinase 2)
- AP3B1 (adaptor related protein complex 3 subunit beta 1)
- B2M (beta-2-microglobulin)
- CD40LG (CD40 ligand)
- CD70 (CD70 molecule)
- COPG1 (coat protein complex I subunit gamma 1)
- COPZ1 (coat protein complex I subunit zeta 1)
- DCLRE1B (DNA cross-link repair 1B)
- DCLRE1C (DNA cross-link repair 1C)
- DNMT3B (DNA methyltransferase 3 beta)
- DOCK8 (dedicator of cytokinesis 8)
- ELF4 (E74 like ETS transcription factor 4)
- FCGR3A (Fc gamma receptor IIIa)
- GATA2 (GATA binding protein 2)
- GINS1 (GINS complex subunit 1)
- IKBKB (inhibitor of nuclear factor kappa B kinase subunit beta)
- IKZF2 (IKAROS family zinc finger 2)
- IL2RG (interleukin 2 receptor subunit gamma)
- IL6ST (interleukin 6 cytokine family signal transducer)
- IRF1 (interferon regulatory factor 1)
- ITPR3 (inositol 1,4,5-trisphosphate receptor type 3)
- JAK3 (Janus kinase 3)
- KNSTRN (kinetochore localized astrin (SPAG5) binding protein)
- MAP3K14 (mitogen-activated protein kinase kinase kinase 14)
- MCM10 (minichromosome maintenance 10 replication initiation factor)
- MCM4 (minichromosome maintenance complex component 4)
- NHEJ1 (non-homologous end joining factor 1)
- NLRC4 (NLR family CARD domain containing 4)
- PGM3 (phosphoglucomutase 3)
- PIK3CD (phosphatidylinositol-4,5-bisphosphate 3-kinase catalytic subunit delta)
- PIK3CG (phosphatidylinositol-4,5-bisphosphate 3-kinase catalytic subunit gamma)
- PIK3R1 (phosphoinositide-3-kinase regulatory subunit 1)
- POLD1 (DNA polymerase delta 1, catalytic subunit)
- POLD3 (DNA polymerase delta 3, accessory subunit)
- PSMB9 (proteasome 20S subunit beta 9)
- PTPRC (protein tyrosine phosphatase receptor type C)
- RIPK1 (receptor interacting serine/threonine kinase 1)
- SASH3 (SAM and SH3 domain containing 3)
- SYK (spleen associated tyrosine kinase)
- TOM1 (target of myb1 membrane trafficking protein)
- TOP2B (DNA topoisomerase II beta)
- XIAP (X-linked inhibitor of apoptosis)
